# positive regulation of cardiac myofibril assembly

Organism: Drosophila melanogaster
Source: Gene Ontology annotations
Aspect: biological process
Evidence codes: IMP mutant phenotype

Any process that activates or increases the frequency, rate or extent of cardiac myofibril assembly.

Genes annotated directly (1):
- Nedd4 (Nedd4): involved in, IMP PMID:28246214

Identifier: GO:1905306
Synonyms: positive regulation of cardiac myofibril development; positive regulation of cardiac myofibril morphogenesis; up regulation of cardiac myofibril assembly; up regulation of cardiac myofibril development; up regulation of cardiac myofibril morphogenesis; up-regulation of cardiac myofibril assembly
Parent terms: is a positive regulation of developmental process; is a positive regulation of cytoskeleton organization; is a positive regulation of organelle assembly; is a positive regulation of supramolecular fiber organization; is a regulation of cardiac myofibril assembly
Regulates: positively regulates cardiac myofibril assembly
